# Endothelial cell:Intervertebral Disc

Organism: Homo sapiens
Source: Enrichr library CellMarker Augmented 2021
Set type: marker genes of a cell type
Resource: http://biocc.hrbmu.edu.cn/CellMarker/

Genes (99):
VWF, MS4A6A, FGD5, COX4I2, CCL21, GJA4, F13A1, RHOJ, ACKR1, DCN, TEK, FABP4, A2M, GIMAP6, SELE, CSF1R, SHE, PTGDS, PODN, GPR34, SLCO2B1, PDPN, TMEM176A, ITIH5, MYCT1,
APLNR, GIMAP7, GIMAP8, KDR, VSIG4, CD34, TMEM176B, SIGLEC1, RNASE1, GPIHBP1, CLEC3B, ADCY4, CYYR1, CD93, ERG, LDB2, FHL5, CALCRL, LILRB5, MRC1, DPT, CLEC1A, TDRD10, SHROOM4, CD163,
ARHGEF15, EMCN, ZNF366, MS4A7, FLT1, GIMAP5, LYVE1, FOLR2, CLEC14A, C7, IL33, FPR3, MMRN1, MS4A4A, TNS1, MYH11, RAMP3, MPEG1, ECSCR, PECAM1, SELP, GIMAP4, ADGRL4, C1QA, PCDH12,
ITGA9, TYROBP, AQP1, C1QB, SERPING1, ADGRF5, CCL14, SPARCL1, NOTCH4, C1QC, FGL2, CMKLR1, ROBO4, ACVRL1, ALDH2, CLDN5, SCARF1, STAB1, FCGR3A, LRRC32, PLVAP, GGT5, CDH5, TIE1
